# PD218015

Organism: Homo sapiens
Source: Probes & Drugs

Targets (7):
- GRIN1 (glutamate ionotropic receptor NMDA type subunit 1): biochemical pActivity 5.28
- GRIN2A (glutamate ionotropic receptor NMDA type subunit 2A): biochemical pActivity 4.34
- GRIN2B (glutamate ionotropic receptor NMDA type subunit 2B): biochemical pActivity 4.34
- GRIN2C (glutamate ionotropic receptor NMDA type subunit 2C): biochemical pActivity 4.34
- GRIN2D (glutamate ionotropic receptor NMDA type subunit 2D): biochemical pActivity 4.34
- GRIN3A (glutamate ionotropic receptor NMDA type subunit 3A): biochemical pActivity 4.34
- GRIN3B (glutamate ionotropic receptor NMDA type subunit 3B): biochemical pActivity 4.34
